Organism: Rattus norvegicus
Source: Alliance of Genome Resources disease annotations
Evidence codes: IEA electronic annotation

Associated genes (6):
- Itgb3 (integrin subunit beta 3): implicated via orthology, IEA based on ITGB3 (Hsa)
- Crp (C-reactive protein): marker via orthology, IEA based on CRP (Hsa)
- Ace (angiotensin I converting enzyme): implicated via orthology, IEA based on ACE (Hsa)
- F5 (coagulation factor V): implicated via orthology, IEA based on F5 (Hsa)
- Mthfr (methylenetetrahydrofolate reductase): implicated via orthology, IEA based on MTHFR (Hsa)
- Gp1ba (glycoprotein Ib platelet subunit alpha): implicated via orthology, IEA based on GP1BA (Hsa)

Disease: non-arteritic anterior ischemic optic neuropathy
An anterior ischemic optic neuropathy that is characterized by near-complete vision loss caused by acute ischemic damage to the optic nerve due to non-inflammatory small vessel disease.
Identifier: DOID:0050864
Synonyms: NAION; non-arteritic AION; non-arteritic anterior ischaemic optic neuropathy; nonarteritic anterior ischaemic optic neuropathy; nonarteritic anterior ischemic optic neuropathy
Parent terms: is a anterior ischemic optic neuropathy
